lunresertib
Homo sapiens, Probes & Drugs

Targets (5):
- CDK1 (cyclin dependent kinase 1): cellular pActivity 7.46
- CREBBP (CREB binding lysine acetyltransferase): biochemical pActivity 6.52
- MYT1 (myelin transcription factor 1): biochemical pActivity 8.82
- PKMYT1 (protein kinase, membrane associated tyrosine/threonine 1): inhibitor; biochemical pActivity 8.0; cellular pActivity 8.08
- WEE1 (WEE1 G2 checkpoint kinase): biochemical pActivity 6.98; cellular pActivity 5.59
